Organism: Mus musculus
Source: miEAA, GO Annotations indirect mature

microRNAs (1):
- mmu-miR-340-5p

microRNA set: glutamate catabolic process to aspartate (GO:0019550)
